Organism: Homo sapiens
Source: miEAA, miRPathDB GO Cellular component mature

microRNAs (3):
hsa-miR-938 hsa-miR-1226-3p hsa-miR-6886-3p

microRNA set: platelet dense tubular network membrane
